Organism: Homo sapiens
Source: Enrichr library Rummagene signatures
Set type: gene sets mined from supplementary tables of open-access papers
Resource: https://rummagene.com/

Labelled down (951):
ABCA2, ABCB1, ABCB11, ABCB9, ABCD2, ABHD14A, ABLIM2, ACACB, ACAD11, ACADM, ACAP1, ACE, ACOX2, ACSM5, ACTN1, ACY3, ADAMTS1, ADAMTS15, ADAMTS17, ADAMTS4, ADAMTSL4, ADCK2, ADCY4, ADCY6, ADCY9,
ADD3, ADGB, ADGRD1, ADGRG5, ADGRG6, ADGRL1, ADORA1, ADORA3, ADRA1D, ADRA2B, ADRB2, ADSS1, AEBP1, AFF3, AHNAK2, AKR1C1, AKR1C2, AKR1C3, AKR1C4, ALAD, ALDH1A2, ALOX15, ALOX5, ALOX5AP, AMIGO2,
ANK1, ANKRD29, ANKRD35, ANKRD44, ANKRD55, ANKUB1, ANO5, ANTXR1, ANXA2R, ANXA4, ANXA8, ANXA8L1, ANXA9, AOC1, APBB1, APOBR, AQP3, AQP7, AQP7B, AQP7P3, AQP8, ARHGAP18, ARHGEF16, ARHGEF28, ARHGEF37,
ARID5A, ARMC3, ARMH1, ARRDC5, ASGR2, ASRGL1, ATG16L1, ATP10A, ATP2A3, ATP2B3, ATP2B4, ATP6V0D2, ATP6V1C2, ATP8B1, AVPR1B, B3GALT4, B3GNT3, B3GNT7, B3GNT8, B4GALNT3, BACE1, BACH2, BANK1, BARX1, BATF3,
BBOX1, BCAN, BEAN1, BEND5, BEND7, BFSP1, BICDL1, BIK, BIN1, BIRC7, BLNK, BMI1, BMP4, BMP8A, BMP8B, BSN, BSPRY, C1S, CA2, CA3, CABLES1, CACNB4, CALHM3, CAMK1, CAMK2B,
CAMK2G, CAMSAP3, CAPG, CAPN11, CAPN3, CAPN6, CARD11, CARHSP1, CARMIL3, CARNS1, CASK, CASZ1, CAVIN3, CBFA2T3, CCDC121, CCDC182, CCDC27, CCDC85C, CCDC9B, CCL21, CCL22, CCL24, CCNA1, CCND2, CCR1,
CCR2, CCR3, CCR5, CD180, CD1D, CD22, CD37, CD6, CDCP1, CDH5, CDHR4, CDHR5, CDK15, CDK5R1, CDKL1, CDR2L, CDS1, CEACAM1, CEACAM21, CEACAM5, CEACAM6, CEACAM7, CEBPE, CELSR2, CENPV,
CFAP119, CHIT1, CHN2, CHRM3, CHST13, CIDEB, CISH, CITED2, CKLF, CLCN4, CLDN23, CLDN3, CLEC10A, CLEC12A, CLEC3B, CLSTN2, CLVS1, CNPY3, CNTN4, COL14A1, COL22A1, COL26A1, COL8A2, COL9A3, COMMD3-BMI1,
CORO2A, CORO2B, CORO6, CPED1, CPNE2, CPVL, CRACR2B, CRISPLD1, CRYGN, CSF3R, CSPG4, CTNNA2, CTNNAL1, CTSG, CX3CR1, CXCR2, CYP2E1, CYP46A1, CYSLTR1, CYTH3, DAB2IP, DBN1, DBNDD1, DBP, DCLK2,
DCLK3, DCSTAMP, DDIT4L, DEF6, DEFB1, DENND2B, DEPTOR, DHDH, DHRS3, DHRS9, DISP2, DKK2, DLG3, DLX3, DLX4, DMD, DMRT2, DMTN, DNASE2, DNM3, DPEP1, DPEP2, DPF3, DPP4, DRD5,
DUSP7, DUSP9, DYSF, DZIP1L, ECSCR, EDNRA, EEF1A2, EFCC1, EFNB1, EFR3B, EGLN3, ELFN2, EMILIN3, EMP1, ENAH, ENHO, ENPP2, ENTREP1, EOMES, EPAS1, EPB41L1, EPHA1, EPHB1, EPHB3, EPHX4,
EPPK1, EPS8L3, ERICH4, ERMP1, ERP29, ESAM, ESPN, ESRP1, ESYT1, ESYT3, EVPL, EXTL1, F13A1, FA2H, FAM131B, FAM135B, FAM13A, FAM81A, FANCE, FBP1, FBXO15, FCER2, FCMR, FDXR, FER1L6,
FES, FGD4, FGD5, FGD6, FGFR3, FGL1, FHOD3, FIBCD1, FILIP1, FLRT1, FLT3, FN3K, FOLR2, FOLR3, FOXO1, FOXO6, FRAT1, FRMD3, FUCA1, FUT7, FXYD5, GABBR2, GABRA1, GABRA4, GABRB2,
GABRE, GAL3ST3, GALM, GALNT12, GALNT16, GALR2, GAREM1, GASK1A, GCNT1, GCOM1, GCSAM, GDPD4, GFI1, GFRA2, GIMAP4, GIMAP6, GKAP1, GLDN, GLIPR2, GNG7, GOLGA7B, GP1BB, GP9, GPA33, GPAT3,
GPC4, GPER1, GPIHBP1, GPR34, GPR55, GRAMD1B, GRAP2, GRIN3B, GRM4, GSE1, GULP1, HACD1, HAPLN4, HCN2, HDHD3, HEY2, HGF, HHEX, HK3, HLA-DMB, HMCN1, HOPX, HOXA13, HOXA2, HOXA5,
HOXA6, HP, HPCAL4, HPR, HRC, HSPB7, HTR1B, HYDIN, ID1, ID2, ID3, IGFBP4, IGFBP6, IGFBP7, IGSF6, IL17RE, IL24, IL2RB, IL3RA, IMPA2, INKA1, IQSEC2, IQSEC3, IRAG1, IRAG2,
ITGA11, ITGA2B, ITGA3, ITGA7, ITGAD, ITGAM, ITGB1BP2, ITGB7, ITM2C, ITPK1, JCAD, JPH4, KALRN, KANK2, KAZALD1, KCND2, KCNH8, KCNIP1, KCNMA1, KCNMB1, KCNQ1, KCNQ3, KCNQ4, KCNT2, KDELR3,
KHK, KIAA0040, KIAA0930, KIF26B, KIR2DL1, KIR2DL2, KIR2DL3, KIR2DL4, KIR2DL5A, KIR2DL5B, KIR2DP1, KIR2DS1, KIR2DS2, KIR2DS3, KIR2DS4, KIR2DS5, KIR3DL1, KIR3DL2, KIR3DL3, KIR3DP1, KIR3DS1, KIRREL1, KIT, KLHL30, KLHL4,
KLK1, KLRC1, KLRC4, KLRC4-KLRK1, KLRK1, KRT14, KRT15, KRT16, KRT17, KRT80, LAMA3, LDHD, LDLRAD2, LDLRAP1, LGALS12, LGALS9, LGALS9B, LGALS9C, LGI2, LIMS2, LINGO3, LMO1, LMO2, LMO3, LMTK3,
LOXL4, LPAR5, LPO, LRG1, LRP5, LRRC75A, LRRC8C, LSP1, LTC4S, LY9, LYL1, LYPD5, LYVE1, MAGIX, MAMDC2, MAML3, MAN1C1, MANSC1, MAP2K6, MAP3K7CL, MAP7, MAPKAPK3, MAST1, MB, MBNL2,
MCEMP1, MCUB, MDGA1, MEGF10, METTL27, METTL9, MGST3, MIF4GD, MLC1, MLKL, MMP15, MMP16, MNDA, MOBP, MOXD1, MPO, MPP3, MPST, MROH6, MS4A3, MSRB1, MTUS1, MTUS2, MYADM, MYBPH,
MYBPHL, MYH14, MYO18A, MYOZ1, MYZAP, NAPSA, NCALD, NECAB2, NEGR1, NES, NEXMIF, NFE2, NFIA, NGEF, NGFR, NHERF1, NHSL3, NKX2-4, NKX3-1, NKX6-3, NLRP1, NLRP12, NOS2, NOXA1, NPR2,
NPTX1, NPTXR, NPY, NR2C1, NR2F1, NR5A2, NREP, NRGN, NT5C1A, NT5E, NTM, NTRK1, NTSR1, NUAK2, NUCB2, NUDT7, NUP210, NUPR1, NYNRIN, OAF, OIT3, OLFML3, OPRL1, OR2W3, OSBP2,
OSBPL10, OSBPL5, OSBPL6, OSMR, OTOA, OTOP1, OTULINL, OXCT2, P2RX1, P2RX5, P2RX6, P2RY12, P2RY14, PACSIN1, PADI2, PAK5, PALD1, PALLD, PALM, PCARE, PCDH8, PCDHGA6, PCED1B, PCLO, PCM1,
PCP2, PDE7B, PDE9A, PDGFC, PDGFD, PDGFRL, PDK2, PDK4, PDLIM1, PDLIM7, PECR, PELI2, PERM1, PGA3, PGA4, PGA5, PGLYRP2, PHACTR3, PHKA1, PIGR, PIK3C2B, PKDCC, PLA2G15, PLA2G2D, PLA2G2F,
PLAAT3, PLB1, PLCXD2, PLD4, PLEKHA6, PLEKHG5, PLEKHH1, PLEKHN1, PLP2, PLPPR3, PLSCR4, PLXDC2, PLXNA4, PNOC, PNPLA7, PODXL, POLR2M, POM121L2, POU2F3, POU3F1, PPIC, PPL, PPM1E, PPM1J, PPP1R14C,
PPP1R27, PPP1R3B, PRAG1, PRAM1, PRDM6, PRKAR2B, PRKCQ, PRKCZ, PRLR, PROC, PROCR, PRSS36, PRSS57, PRUNE2, PSEN2, PSG1, PSG3, PSG4, PSG6, PSG7, PSG8, PSG9, PTCRA, PTGDR2, PTGER1,
PTGFRN, PTP4A3, PTPN22, PTPRN2, PYCARD, PYHIN1, PYROXD2, RAB11FIP4, RAB11FIP5, RAG1, RAMP1, RAP1GAP2, RARG, RASD2, RASGRP2, RASL11B, RASL12, RASSF7, RBP7, RCOR2, RECK, REEP1, REEP3, RET, RETREG1,
RFLNB, RGCC, RGMA, RGS14, RGS4, RGS6, RGS8, RHBDF1, RHBDL3, RHOBTB2, RIMBP3, RIMBP3B, RIMBP3C, RNASE1, RNASE2, RNASE3, RNASE6, ROBO4, RSPO1, RSPO4, RTN4R, RTN4RL1, RXFP1, RYR1, S100A16,
S100A4, S100A5, S1PR5, SALL2, SAMD11, SAPCD2, SATB1, SBK3, SCAMP5, SCARF2, SCG2, SCN4A, SCNN1A, SCT, SDS, SDSL, SEL1L3, SELENOP, SEMA4C, SEMA4D, SEMG1, SEMG2, SENP6, SERHL, SERHL2,
SERPINB2, SERPINI2, SESN1, SFMBT2, SGSH, SH2D2A, SH3RF2, SH3TC2, SHISAL2A, SHISAL2B, SHMT1, SHROOM2, SIAE, SIGIRR, SIGLEC10, SIGLEC11, SIGLEC16, SIRPB1, SIRPD, SIRPG, SIT1, SIX3, SKI, SKIDA1, SLC11A1,
SLC12A7, SLC13A5, SLC16A14, SLC17A7, SLC1A4, SLC1A7, SLC25A35, SLC26A11, SLC26A9, SLC27A2, SLC29A3, SLC2A10, SLC38A12, SLC45A1, SLC6A12, SLC7A8, SLCO2B1, SLCO4C1, SLFN11, SLFN13, SLIT1, SLITRK5, SMPDL3B, SMYD3, SNAI3,
SNCG, SNTA1, SORCS1, SORL1, SORT1, SOX13, SP140, SP140L, SPATA31A1, SPATA31A3, SPATA31A5, SPATA31A6, SPATA31A7, SPATA31C1, SPATA31C2, SPATA31E1, SPINT1, SPINT2, SPN, SPNS2, SPNS3, SPP1, SPRY2, SPTSSB, SRGAP3,
SRRM3, ST6GALNAC3, ST8SIA5, STAG3, STAR, STARD13, STING1, STK32C, STON2, STUM, SUCNR1, SULT1A1, SULT1A2, SULT1A3, SULT1A4, SULT1B1, SUSD3, SV2A, SYNE3, SYNGR1, SYNM, SYT2, SYTL1, TAC4, TAFA3,
TBC1D10C, TBC1D2, TBC1D4, TBX3, TBX6, TCEA3, TCF23, TCHH, TCN2, TEAD2, TENT5C, TERT, TESC, TEX11, TEX2, TGFB1I1, TGFBR1, TGM5, THSD7A, TIGD3, TIMP2, TIPE3, TLX1, TM6SF1, TMC8,
TMCC2, TMEM121B, TMEM144, TMEM154, TMEM158, TMEM178A, TMEM215, TMEM221, TMEM255B, TMEM37, TMEM52B, TMEM53, TMEM61, TMEM71, TMIE, TMIGD3, TMPRSS9, TNFRSF11A, TNFRSF25, TNFSF11, TNFSF14, TNN, TNNI2, TOX2, TP73,
TPD52L1, TPM1, TREM2, TREML1, TRERF1, TRIB2, TRIM50, TRIM58, TRIM71, TRNP1, TRPC5OS, TRPM5, TRPM8, TSPAN2, TSPAN32, TSPAN5, TTC7A, TUBA4A, TUBA8, TUBB3, TUBB4A, TWIST2, UBXN10, USH1C, USP2,
VASN, VAT1L, VCL, VIPR1, VPS37D, VSIG2, VSIG4, VSIG8, VSTM2L, VWA1, VWA5A, VWDE, WDR49, WDR86, WHRN, WWOX, WWTR1, XCR1, YPEL3, ZBTB16, ZBTB7C, ZDHHC2, ZFHX3, ZNF385B, ZNF521,
ZNF683

Set: PMC7647456-pone.0241932.s003.xlsx-down-Symbol
Study: PMC7647456
